Organism: Homo sapiens
Source: CellMarker 2.0
Tissue: Lymphoid tissue
Condition: Peripheral T-cell lymphoma

Marker genes (4):
- BCL6 (BCL6 transcription repressor): experiment (PMID 31488561)
- CXCL13 (C-X-C motif chemokine ligand 13): experiment (PMID 31488561)
- CXCR5 (C-X-C motif chemokine receptor 5): experiment (PMID 31488561)
- ICOS (inducible T cell costimulator): experiment (PMID 31488561)

Cell type: T follicular helper(Tfh) cell, Lymphoid tissue, Peripheral T-cell lymphoma
Cell Ontology: CL:0002038
Papers: Defining signatures of peripheral T-cell lymphoma with a targeted 20-marker gene expression profiling assay. Haematologica 2019 (PMID 31488561)
